GO term: cholesterol sulfotransferase activity
Species: Homo sapiens
Database: Gene Ontology annotations
Description: Catalysis of the reaction: 3'-phosphoadenylyl sulfate + cholesterol = adenosine 3',5'-bisphosphate + cholesterol sulfate + H+.
Identifier: GO:0051922
Parent terms: is a alcohol sulfotransferase activity
Aspect: molecular function
Evidence codes: EXP inferred from experiment; IEA electronic annotation

Genes annotated directly (2):
- SULT1C2 (sulfotransferase family 1C member 2): enables, IEA
- SULT2B1 (sulfotransferase family 2B member 1): enables, EXP PMID:12145317; EXP PMID:12923182; IEA
